microRNA set: negative regulation of DNA biosynthetic process (GO:2000279)
Species: Homo sapiens
Database: miEAA, GO Annotations indirect mature

microRNAs (484):
hsa-miR-767-3p hsa-miR-7110-5p hsa-miR-4668-5p hsa-miR-940 hsa-miR-98-5p hsa-miR-6800-3p hsa-miR-6765-5p hsa-miR-6882-3p hsa-miR-4650-3p hsa-miR-30a-3p hsa-miR-4728-5p hsa-miR-3180-5p hsa-miR-589-3p hsa-miR-4500 hsa-miR-6724-5p hsa-miR-4778-3p hsa-miR-3196 hsa-miR-1227-5p hsa-miR-6745 hsa-miR-95-3p hsa-miR-4329 hsa-miR-152-3p hsa-miR-558 hsa-miR-6818-5p hsa-miR-570-3p
hsa-miR-542-3p hsa-miR-922 hsa-miR-503-5p hsa-miR-6720-5p hsa-miR-6848-5p hsa-miR-762 hsa-miR-642a-3p hsa-miR-3122 hsa-miR-4439 hsa-miR-7109-5p hsa-miR-1237-5p hsa-miR-6752-5p hsa-miR-6876-5p hsa-miR-6787-3p hsa-miR-6846-5p hsa-miR-30b-3p hsa-miR-3689d hsa-miR-146b-5p hsa-miR-519b-3p hsa-miR-323a-5p hsa-miR-135a-5p hsa-miR-654-3p hsa-miR-574-5p hsa-miR-92b-3p hsa-miR-519d-3p
hsa-miR-490-5p hsa-miR-6512-3p hsa-miR-4478 hsa-miR-520a-3p hsa-miR-6855-3p hsa-miR-3184-5p hsa-miR-6855-5p hsa-miR-1825 hsa-miR-3929 hsa-miR-1197 hsa-miR-6795-5p hsa-miR-4768-5p hsa-miR-7157-5p hsa-miR-6847-5p hsa-miR-6841-5p hsa-miR-6501-3p hsa-miR-4697-5p hsa-miR-4643 hsa-miR-892c-3p hsa-miR-1273h-5p hsa-miR-7974 hsa-miR-135b-5p hsa-miR-4290 hsa-miR-4434 hsa-miR-616-5p
hsa-let-7d-5p hsa-miR-1910-3p hsa-miR-3910 hsa-miR-578 hsa-miR-4802-5p hsa-miR-6879-5p hsa-miR-4291 hsa-miR-8052 hsa-miR-1304-5p hsa-miR-520b-3p hsa-let-7b-5p hsa-miR-452-5p hsa-miR-1827 hsa-miR-93-3p hsa-miR-519e-3p hsa-miR-4732-5p hsa-miR-2355-5p hsa-miR-892c-5p hsa-miR-298 hsa-miR-5586-3p hsa-miR-3180-3p hsa-miR-6765-3p hsa-miR-196b-3p hsa-miR-6503-5p hsa-miR-665
hsa-miR-4756-5p hsa-miR-106a-5p hsa-miR-449b-3p hsa-miR-19b-3p hsa-miR-125a-5p hsa-miR-133a-3p hsa-miR-3689b-3p hsa-miR-939-5p hsa-let-7a-5p hsa-miR-1233-5p hsa-miR-146a-5p hsa-miR-6820-3p hsa-miR-195-5p hsa-miR-7855-5p hsa-miR-509-5p hsa-miR-6790-5p hsa-miR-2277-3p hsa-miR-3942-3p hsa-miR-335-5p hsa-miR-371b-5p hsa-miR-4648 hsa-miR-299-5p hsa-miR-149-3p hsa-miR-3164 hsa-miR-4260
hsa-miR-4455 hsa-miR-3136-5p hsa-let-7e-5p hsa-miR-6813-5p hsa-miR-6129 hsa-miR-6801-5p hsa-miR-21-5p hsa-miR-4296 hsa-miR-5004-5p hsa-miR-3150b-3p hsa-miR-6513-5p hsa-miR-3180 hsa-miR-4717-5p hsa-miR-4281 hsa-miR-3616-3p hsa-miR-6514-3p hsa-miR-3127-3p hsa-miR-93-5p hsa-miR-19a-3p hsa-miR-125b-1-3p hsa-miR-302d-5p hsa-miR-6779-5p hsa-miR-2467-3p hsa-miR-345-5p hsa-miR-4458
hsa-miR-3150a-3p hsa-miR-6722-3p hsa-miR-8485 hsa-miR-3175 hsa-miR-5008-5p hsa-miR-639 hsa-miR-6815-5p hsa-miR-6773-5p hsa-miR-106b-5p hsa-miR-6886-3p hsa-miR-450a-1-3p hsa-miR-6089 hsa-miR-5196-5p hsa-miR-7704 hsa-miR-3118 hsa-miR-375-3p hsa-miR-6074 hsa-miR-4488 hsa-miR-4257 hsa-miR-6511a-5p hsa-miR-7854-3p hsa-let-7f-5p hsa-miR-548c-3p hsa-miR-4654 hsa-miR-3714
hsa-miR-148b-3p hsa-miR-6831-5p hsa-let-7i-5p hsa-miR-6798-5p hsa-miR-6873-3p hsa-miR-4633-3p hsa-miR-4531 hsa-miR-3617-5p hsa-miR-3169 hsa-miR-1229-3p hsa-miR-181d-5p hsa-miR-30c-2-3p hsa-miR-6887-5p hsa-miR-3663-3p hsa-let-7c-5p hsa-miR-328-5p hsa-miR-373-5p hsa-miR-6884-5p hsa-miR-6858-5p hsa-miR-6842-5p hsa-miR-6721-5p hsa-miR-6500-5p hsa-miR-6825-5p hsa-miR-6753-5p hsa-miR-4719
hsa-miR-4436a hsa-miR-6788-5p hsa-miR-7-5p hsa-miR-4527 hsa-miR-3689c hsa-miR-1908-5p hsa-miR-22-3p hsa-miR-938 hsa-miR-365b-3p hsa-miR-519c-3p hsa-miR-6133 hsa-miR-6883-5p hsa-miR-302b-5p hsa-miR-7160-5p hsa-miR-484 hsa-miR-5584-5p hsa-miR-455-3p hsa-miR-124-3p hsa-miR-6508-3p hsa-miR-6887-3p hsa-miR-4513 hsa-miR-4537 hsa-miR-3139 hsa-miR-6804-3p hsa-miR-6857-3p
hsa-miR-128-3p hsa-miR-6885-5p hsa-miR-6890-3p hsa-miR-30c-1-3p hsa-miR-181a-5p hsa-miR-4475 hsa-miR-16-5p hsa-miR-6805-5p hsa-miR-4700-3p hsa-miR-147a hsa-miR-3672 hsa-miR-4436b-3p hsa-miR-4268 hsa-miR-15a-5p hsa-miR-6753-3p hsa-miR-4476 hsa-miR-7515 hsa-miR-450a-2-3p hsa-miR-192-5p hsa-miR-203a-5p hsa-miR-873-3p hsa-miR-103a-2-5p hsa-miR-641 hsa-miR-520h hsa-miR-3937
hsa-miR-30d-3p hsa-miR-214-5p hsa-miR-4295 hsa-miR-5685 hsa-miR-485-5p hsa-miR-6781-5p hsa-miR-657 hsa-miR-6817-3p hsa-miR-1293 hsa-miR-4457 hsa-miR-4659b-3p hsa-miR-4999-5p hsa-miR-4731-5p hsa-miR-10b-5p hsa-miR-4747-5p hsa-miR-4718 hsa-miR-1248 hsa-miR-6756-3p hsa-miR-4751 hsa-miR-6763-5p hsa-miR-6737-5p hsa-miR-2115-5p hsa-miR-4689 hsa-miR-887-5p hsa-miR-18a-3p
hsa-miR-3202 hsa-miR-6878-5p hsa-miR-6873-5p hsa-miR-423-5p hsa-miR-4515 hsa-miR-6740-5p hsa-miR-148a-3p hsa-miR-4682 hsa-miR-7110-3p hsa-miR-153-3p hsa-miR-4724-5p hsa-miR-5703 hsa-miR-4516 hsa-miR-134-5p hsa-miR-512-5p hsa-miR-17-5p hsa-miR-544b hsa-miR-6808-5p hsa-miR-6796-5p hsa-miR-4533 hsa-miR-4769-5p hsa-miR-4418 hsa-miR-3154 hsa-miR-4289 hsa-miR-3665
hsa-miR-215-5p hsa-miR-519a-3p hsa-miR-1236-5p hsa-miR-6762-5p hsa-miR-198 hsa-miR-6780a-5p hsa-miR-181b-5p hsa-miR-6803-3p hsa-miR-4504 hsa-miR-217-5p hsa-miR-572 hsa-miR-7151-3p hsa-miR-145-5p hsa-miR-708-5p hsa-miR-506-3p hsa-miR-509-3-5p hsa-miR-20a-5p hsa-miR-26b-5p hsa-miR-6127 hsa-miR-1260b hsa-miR-1537-5p hsa-miR-7107-3p hsa-miR-1304-3p hsa-miR-6819-5p hsa-miR-302c-3p
hsa-miR-363-5p hsa-miR-6877-5p hsa-miR-6085 hsa-miR-4443 hsa-miR-6778-5p hsa-let-7g-5p hsa-miR-1909-3p hsa-miR-759 hsa-miR-6799-5p hsa-miR-4693-5p hsa-miR-208a-3p hsa-miR-363-3p hsa-miR-92a-3p hsa-miR-1972 hsa-miR-1288-3p hsa-miR-6735-5p hsa-miR-4267 hsa-miR-4676-3p hsa-miR-6785-5p hsa-miR-637 hsa-miR-5572 hsa-miR-27a-3p hsa-miR-32-5p hsa-miR-370-3p hsa-miR-505-5p
hsa-miR-548e-3p hsa-miR-3615 hsa-miR-548m hsa-miR-372-3p hsa-miR-1343-5p hsa-miR-8078 hsa-miR-4688 hsa-miR-4673 hsa-miR-4721 hsa-miR-583 hsa-miR-4716-5p hsa-miR-208b-3p hsa-miR-3689a-3p hsa-miR-6832-5p hsa-miR-100-3p hsa-miR-3179 hsa-miR-6732-5p hsa-miR-3199 hsa-miR-581 hsa-miR-4753-5p hsa-miR-4784 hsa-miR-4681 hsa-miR-6746-5p hsa-miR-6865-5p hsa-miR-5681a
hsa-miR-506-5p hsa-miR-4755-3p hsa-miR-365a-3p hsa-miR-6811-3p hsa-miR-4510 hsa-miR-5787 hsa-miR-615-5p hsa-miR-4690-5p hsa-miR-4684-5p hsa-miR-6759-5p hsa-miR-1321 hsa-miR-942-5p hsa-miR-7843-5p hsa-miR-4658 hsa-miR-128-2-5p hsa-miR-296-5p hsa-miR-196a-5p hsa-miR-6854-5p hsa-miR-6816-5p hsa-miR-423-3p hsa-miR-6752-3p hsa-miR-27b-3p hsa-miR-6124 hsa-miR-582-5p hsa-miR-1224-5p
hsa-miR-4632-5p hsa-miR-4534 hsa-miR-101-3p hsa-miR-3927-3p hsa-miR-3913-5p hsa-miR-4773 hsa-miR-1911-3p hsa-miR-6893-3p hsa-miR-128-1-5p hsa-miR-4739 hsa-miR-302a-3p hsa-miR-567 hsa-miR-650 hsa-miR-4254 hsa-miR-181c-5p hsa-miR-4692 hsa-miR-130a-3p hsa-miR-6849-3p hsa-miR-4690-3p hsa-miR-6749-5p hsa-miR-6770-5p hsa-miR-182-5p hsa-miR-499a-5p hsa-miR-4322 hsa-miR-5571-5p
hsa-miR-6787-5p hsa-miR-3170 hsa-miR-202-3p hsa-miR-3668 hsa-miR-6833-3p hsa-miR-8082 hsa-miR-6130 hsa-miR-212-3p hsa-miR-8080 hsa-miR-619-3p hsa-miR-6828-3p hsa-miR-28-5p hsa-miR-6893-5p hsa-miR-6802-5p hsa-miR-4505 hsa-miR-30e-3p hsa-miR-6851-5p hsa-miR-6827-5p hsa-miR-4514 hsa-miR-645 hsa-miR-515-3p hsa-miR-4763-3p hsa-miR-550b-3p hsa-miR-576-5p hsa-miR-6864-3p
hsa-miR-4487 hsa-miR-6845-5p hsa-miR-5000-3p hsa-miR-20b-5p hsa-miR-6736-3p hsa-miR-6874-5p hsa-miR-493-5p hsa-miR-6812-5p hsa-miR-4717-3p hsa-miR-3160-3p hsa-miR-7106-5p hsa-miR-663a hsa-miR-3659 hsa-miR-15b-5p hsa-miR-4483 hsa-miR-3612 hsa-miR-5088-3p hsa-miR-6880-5p hsa-miR-1207-5p hsa-miR-132-3p hsa-miR-642b-3p hsa-miR-7162-3p hsa-miR-100-5p hsa-miR-4310 hsa-miR-129-5p
hsa-miR-4659a-3p hsa-miR-383-3p hsa-miR-96-5p hsa-miR-4645-5p hsa-miR-3165 hsa-miR-6761-5p hsa-miR-4265 hsa-miR-4772-3p hsa-miR-486-3p
